# UCCACAG

Organism: Arabidopsis thaliana
Source: miEAA, miRBase Seed family mature

microRNAs (2):
ath-miR396a-5p ath-miR396b-5p
